GO term: regulation of cardiac muscle contraction by calcium ion signaling
Species: Xenopus tropicalis
Database: Gene Ontology annotations
Description: Any process that modulates the frequency, rate or extent of cardiac muscle contraction by changing the calcium ion signals that trigger contraction.
Identifier: GO:0010882
Synonyms: regulation of cardiac muscle contraction by calcium ion signalling
Parent terms: is a calcium-mediated signaling; is a regulation of cardiac muscle contraction
Child terms with annotated genes: regulation of cardiac muscle contraction by regulation of the release of sequestered calcium ion (3)
Aspect: biological process
Evidence codes: IBA biological aspect of ancestor

Genes annotated directly (1):
- atp2a2 (ATPase, Ca++ transporting, cardiac muscle, slow twitch 2): involved in, IBA

Further genes annotated to more specific terms (3):
- casq2 (calsequestrin 2)
- fkbp1a (FKBP prolyl isomerase 1A)
- fkbp1b (FKBP prolyl isomerase 1B)
